Organism: Homo sapiens
Source: Enrichr library Virus-Host PPI P-HIPSTer 2020
Set type: human proteins that interact, or are predicted to interact, with a virus or viral protein
Resource: http://phipster.org/

Genes (9):
GGA3 AP2A1 AP1G2 AP1B1 GGA1 AP2B1 AP1G1 GGA2 AP2A2

Gene list: Human papillomavirus 138 minor capsid protein (gene: L2)
